Organism: Drosophila melanogaster
Source: Alliance of Genome Resources disease annotations
Evidence codes: IEA electronic annotation

Associated genes (2):
- mts (microtubule star): marker via orthology, IEA based on Ppp2ca (Rno)
- Nmdar1 (NMDA receptor 1): implicated via orthology, IEA based on Grin1 (Rno)

Disease: ischemic stroke
A stroke that is characterized by a blood clot in a blood vessel blocking blood flow to the brain.
Identifier: DOID:0051062
Parent terms: is a stroke
